Organism: Arabidopsis thaliana
Source: miEAA, GO Annotations indirect mature

microRNAs (3):
- ath-miR398a-3p
- ath-miR398b-3p
- ath-miR398c-3p

microRNA set: superoxide dismutase activity (GO:0004784)
